# ATORVASTATIN

Organism: Homo sapiens
Source: Probes & Drugs

Targets (16):
- ABCB11 (ATP binding cassette subfamily B member 11): biochemical pActivity 4.8; cellular pActivity 4.89
- ABCC3 (ATP binding cassette subfamily C member 3): cellular pActivity 4.85
- ABCC4 (ATP binding cassette subfamily C member 4 (PEL blood group)): cellular pActivity 4.05
- ABCG2 (ATP binding cassette subfamily G member 2 (JR blood group)): biochemical pActivity 5.37
- AHR (aryl hydrocarbon receptor): agonist
- CYP3A4 (cytochrome P450 family 3 subfamily A member 4): biochemical pActivity 5.29
- DPP4 (dipeptidyl peptidase 4): inhibitor
- HDAC1 (histone deacetylase 1): biochemical pActivity 4.94
- HDAC2 (histone deacetylase 2): inhibitor; biochemical pActivity 4.65
- HDAC6 (histone deacetylase 6): biochemical pActivity 4.84
- HMGCR (3-hydroxy-3-methylglutaryl-CoA reductase): competitive inhibitor, inhibitor; biochemical pActivity 7.98; cellular pActivity 7.94; drug target
- NR1H4 (nuclear receptor subfamily 1 group H member 4): biochemical pActivity 5.17
- NR1I2 (nuclear receptor subfamily 1 group I member 2): biochemical pActivity 4.57
- RHOC (ras homolog family member C): cellular pActivity 5.3
- SLCO1B1 (solute carrier organic anion transporter family member 1B1): cellular pActivity 6.1
- SLCO1B3 (solute carrier organic anion transporter family member 1B3): cellular pActivity 5.53
